regulation of cAMP/PKA signal transduction
Bos taurus, Gene Ontology annotations

Any process that modulates the frequency, rate or extent of cAMP/PKA signal transduction.

Identifier: GO:0141161
Synonyms: regulation of cAMP/PKA signaling
Parent terms: is a regulation of intracellular signal transduction
Regulates: regulates cAMP/PKA signal transduction
Child terms with annotated genes: negative regulation of cAMP/PKA signal transduction (20); positive regulation of cAMP/PKA signal transduction (8)
Aspect: biological process
Evidence codes: IEA electronic annotation

Genes annotated directly (1):
- LRRK2 (leucine rich repeat kinase 2): involved in, IEA

Further genes annotated to more specific terms (28):
- ADCYAP1 (adenylate cyclase activating polypeptide 1)
- ADIPOQ (adiponectin, C1Q and collagen domain containing)
- GHRH (growth hormone releasing hormone)
- MC1R (melanocortin 1 receptor)
- MYOM1 (myomesin 1)
- NPS (neuropeptide S)
- PDE11A (phosphodiesterase 11A)
- PDE1A (phosphodiesterase 1A)
- PDE1B (phosphodiesterase 1B)
- PDE2A (phosphodiesterase 2A)
- PDE3A (phosphodiesterase 3A)
- PDE3B (phosphodiesterase 3B)
- PDE4A (phosphodiesterase 4A)
- PDE4C (phosphodiesterase 4C)
- PDE5A (phosphodiesterase 5A)
- PDE6A (phosphodiesterase 6A)
- PDE6B (phosphodiesterase 6B)
- PDE6C (phosphodiesterase 6C)
- PDE7B (phosphodiesterase 7B)
- PDE8A (phosphodiesterase 8A)
- PDE8B (phosphodiesterase 8B)
- PRKAR1A (protein kinase cAMP-dependent type I regulatory subunit alpha)
- PRKAR1B (protein kinase cAMP-dependent type I regulatory subunit beta)
- PRKAR2A (protein kinase cAMP-dependent type II regulatory subunit alpha)
- PRKAR2B (protein kinase cAMP-dependent type II regulatory subunit beta)
- RAB13 (RAB13, member RAS oncogene family)
- RAMP3 (receptor activity modifying protein 3)
- VIP (vasoactive intestinal peptide)
